positive regulation of sensory perception of pain
Sus scrofa, Gene Ontology annotations

Any process that activates or increases the frequency, rate or extent of sensory perception of pain.

Identifier: GO:1904058
Synonyms: positive regulation of nociception; up regulation of nociception; up regulation of sensory perception of pain; up-regulation of nociception; up-regulation of sensory perception of pain; upregulation of nociception
Parent terms: is a positive regulation of nervous system process; is a regulation of sensory perception of pain
Regulates: positively regulates sensory perception of pain
Aspect: biological process
Evidence codes: IBA biological aspect of ancestor; IEA electronic annotation

Genes annotated directly (1):
- ATPSCKMT (ATP synthase c subunit lysine N-methyltransferase): involved in, IBA; IEA
